Disease: thalassemia
Species: Xenopus laevis
Database: Alliance of Genome Resources disease annotations
Description: A microcytic anemia characterized by decreased synthesis of one or more hemoglobin polypeptide chains.
Identifier: DOID:10241
Synonyms: sickle-cell thalassemia with crisis; sickle-cell thalassemia without crisis; thalassemia Hb-S disease with crisis; thalassemia Hb-S disease without crisis; thalassemias
Parent terms: is a microcytic anemia; is a hemoglobinopathy; is a genetic disease
Child terms with annotated genes: alpha thalassemia (17); beta thalassemia (29); Delta-Thalassemia (3)
Evidence codes: IEA electronic annotation

Associated genes (5):
- tnf.L (tumor necrosis factor L homeolog): marker via orthology, IEA based on TNF (Hsa)
- tnf.S (tumor necrosis factor S homeolog): marker via orthology, IEA based on TNF (Hsa)
- gstm1.S (glutathione S-transferase mu 1 S homeolog): implicated via orthology, IEA based on GSTM1 (Hsa)
- il1b.S (interleukin 1 beta S homeolog): marker via orthology, IEA based on IL1B (Hsa)
- il1b.L (interleukin 1 beta L homeolog): marker via orthology, IEA based on IL1B (Hsa)

Further genes annotated to more specific terms (44):
- alb.L (albumin L homeolog)
- alb.S (albumin S homeolog)
- apob.L (apolipoprotein B L homeolog)
- apob.S (apolipoprotein B S homeolog)
- apoe.L (apolipoprotein E L homeolog)
- apoe.S (apolipoprotein E S homeolog)
- atrx.L (ATRX chromatin remodeler L homeolog)
- atrx.S (ATRX chromatin remodeler S homeolog)
- bcl11a.L (BCL11A, BAF complex component L homeolog)
- bcl11a.S (BCL11A, BAF complex component S homeolog)
- cfb.L (complement factor B L homeolog)
- cfb.S (complement factor B S homeolog)
- col1a1.L (collagen, type I, alpha 1 L homeolog)
- col1a1.S (collagen, type I, alpha 1 S homeolog)
- ephb4.L (EPH receptor B4 L homeolog)
- ephb4.S (EPH receptor B4 S homeolog)
- gata1.L (GATA binding protein 1 L homeolog)
- gata1.S (GATA binding protein 1 S homeolog)
- gh1.L (growth hormone 1 L homeolog)
- gh1.S (growth hormone 1 S homeolog)
- gpx1.L (glutathione peroxidase 1 L homeolog)
- gpx1.S (glutathione peroxidase 1 S homeolog)
- gsr.L (glutathione reductase L homeolog)
- gstt1.L (glutathione S-transferase theta 1 L homeolog)
- hamp.L (hepcidin 1 L homeolog)
- hamp.S (hepcidin 1 S homeolog)
- hba1.L (hemoglobin subunit alpha 1 L homeolog)
- hba1.S (hemoglobin subunit alpha 1 S homeolog)
- hba2.L (hemoglobin subunit alpha 2 L homeolog)
- hba2.S (hemoglobin subunit alpha 2 S homeolog)
- hbg1.L (hemoglobin subunit gamma 1 L homeolog)
- hbg2.L (hemoglobin subunit gamma 2 L homeolog)
- hbg2.S (hemoglobin subunit gamma 2 S homeolog)
- hbs1l.L (HBS1 like translational GTPase L homeolog)
- il6.L (interleukin 6 L homeolog)
- il6.S (interleukin 6 S homeolog)
- ins.L (insulin L homeolog)
- ins.S (insulin S homeolog)
- lbr.L (lamin B receptor L homeolog)
- lbr.S (lamin B receptor S homeolog)
- piezo1.L (piezo-type mechanosensitive ion channel component 1 L homeolog)
- piezo1.S (piezo-type mechanosensitive ion channel component 1 S homeolog)
- sftpa1.L (surfactant protein A1 L homeolog)
- tert.L (telomerase reverse transcriptase L homeolog)
